GO term: dopamine uptake involved in synaptic transmission
Species: Gallus gallus
Database: Gene Ontology annotations
Description: The directed movement of dopamine into a presynaptic neuron or glial cell. In this context, dopamine is a catecholamine neurotransmitter and a metabolic precursor of noradrenaline and adrenaline.
Identifier: GO:0051583
Synonyms: dopamine import involved in synaptic transmission; dopamine reuptake involved in synaptic transmission
Parent terms: is a dopamine uptake; is a neurotransmitter reuptake; part of synaptic transmission, dopaminergic
Aspect: biological process
Evidence codes: IBA biological aspect of ancestor; ISS sequence or structural similarity

Genes annotated directly (2):
- PARK7 (Parkinsonism associated deglycase): involved in, ISS
- SLC6A2 (solute carrier family 6 member 2): involved in, IBA
